Multiple paragangliomas associated with polycythemia ORPHA:324299
Homo sapiens, Enrichr library Orphanet Augmented 2021

Set type: genes associated with a disease
Resource: http://www.orphadata.org/

Genes (101):
ABLIM3, ADIRF, AFAP1L1, AMOTL2, ANGPTL4, ARHGEF28, ASPH, BCAR1, BCAR3, BDKRB2, C1QTNF1, C1QTNF5, C1R, C3, CAV1, CAV2, CAVIN1, CCN1, CCN2, CD59, CDC42EP1, CDC42EP4, CFB, COL12A1, COL16A1,
CRIM1, DENND2B, DOCK1, EFEMP1, EGFR, EHD2, EMP1, EPAS1, EPB41L1, EPS8, ERRFI1, F3, FAM114A1, FKBP9, FN1, GNG12, HSPB8, HSPG2, HTRA1, IGFBP3, IL1R1, ITGAV, ITGB5, KIAA1217, KIF1C,
LAMA3, LAMB2, LAMB3, LMNA, LTBP2, LURAP1L, MAOA, MET, MYOF, NBL1, NHERF2, NIBAN2, NNMT, NPAS2, NR2F2, NTN4, OSMR, P4HA2, PALLD, PARVA, PLPP3, PLSCR4, PMP22, PPIC, PPP1R3C,
PTPN21, PXDC1, RAPH1, RHBDF1, RIN2, RND3, S100A16, SCARA3, SDC4, SEPTIN10, SH3D19, SNX33, SPATS2L, SPSB1, SRPX2, STARD13, SYNC, SYNPO, TCIM, TEAD1, TGM2, TIMP3, TM4SF1, TNS2, WWTR1,
YAP1
